Organism: Homo sapiens
Source: Human Phenotype Ontology gene annotations

Genes with this phenotype in their diseases (15):
- ADAR (adenosine deaminase RNA specific): Familial infantile bilateral striatal necrosis (ORPHA:225154, occasional)
- AIPL1 (AIP like 1 HSP90 co-chaperone): Leber congenital amaurosis 4 (OMIM:604393)
- CERKL (CERK like autophagy regulator): retinitis pigmentosa 26 (OMIM:608380)
- CLRN1 (clarin 1): retinitis pigmentosa 61 (OMIM:614180)
- IMPDH1 (inosine monophosphate dehydrogenase 1): retinitis pigmentosa 10 (OMIM:180105)
- MT-ATP6 (mitochondrially encoded ATP synthase 6): Familial infantile bilateral striatal necrosis (ORPHA:225154, occasional)
- NR2E3 (nuclear receptor subfamily 2 group E member 3): retinitis pigmentosa 37 (OMIM:611131)
- NUP54 (nucleoporin 54): Familial infantile bilateral striatal necrosis (ORPHA:225154, occasional)
- NUP62 (nucleoporin 62): Familial infantile bilateral striatal necrosis (ORPHA:225154, occasional)
- PCYT1A (phosphate cytidylyltransferase 1A, choline): Spondylometaphyseal dysplasia-cone-rod dystrophy syndrome (ORPHA:85167, occasional)
- RP1 (RP1 axonemal microtubule associated): retinitis pigmentosa 1 (OMIM:180100)
- RP9 (RP9 pre-mRNA splicing factor): retinitis pigmentosa 9 (OMIM:180104)
- RPE65 (retinoid isomerohydrolase RPE65): Leber congenital amaurosis 2 (OMIM:204100, 13/13)
- RPGRIP1 (RPGR interacting protein 1): cone-rod dystrophy 13 (OMIM:608194)
- TBC1D32 (TBC1 domain family member 32): retinitis pigmentosa 100 (OMIM:621280, 5/5)

Phenotype: Undetectable light- and dark-adapted electroretinogram
Absence of the combined rod-and-cone response on electroretinogram.
Identifier: HP:0007688
Synonyms: Absent cone and rod functions by electroretinogram; Absent rod-and cone-mediated responses on ERG
Parent terms: is a Abnormal light- and dark-adapted electroretinogram
